Organism: Homo sapiens
Source: Rat Genome Database disease ontology annotations
Evidence codes: IAGP association of genotype and phenotype

Genes annotated directly (1):
- SMG9 (SMG9 nonsense mediated mRNA decay factor): IAGP from ClinVar; IAGP from OMIM

Disease: NEURODEVELOPMENTAL DISORDER WITH INTENTION TREMOR, PYRAMIDAL SIGNS, DYSPRAXIA, AND OCULAR ANOMALIES
This disease is an autosomal recessive multiple congenital anomaly syndrome characterized by mild to moderate intellectual disability, dysmorphic facial features, intention tremor, dyspraxia, and vertical strabismus .
Identifier: DOID:9004088
Synonyms: NEDITPO
Parent terms: is a apraxia; is a Tremor; is a Neurodevelopmental Disorders; is a Eye Abnormalities
